Disease: spondyloepimetaphyseal dysplasia, Pakistani type
Species: Saccharomyces cerevisiae S288C
Database: Alliance of Genome Resources disease annotations
Description: A spondyloepimetaphyseal dysplasia that is characterized by short stature, short and bowed lower limbs, mild brachydactyly, kyphoscoliosis, abnormal gait, enlarged knee joints, precocious osteoarthropathy, and normal intelligence.
Identifier: DOID:0050812
Synonyms: BCYM4; brachyolmia type 4 with mild epiphyseal and metaphyseal changes; PAPSS2-RELATED CONDITION; SEMD, Pakistani type; spondylodysplasia and premature pubarche; SPONDYLOEPIMETAPHYSEAL DYSPLASIA, PAPSS2 TYPE
Parent terms: is a autosomal recessive disease; is a spondyloepimetaphyseal dysplasia; is a Growth Disorders; is a Precocious Puberty
Evidence codes: IEA electronic annotation

Associated genes (2):
- MET14 (adenylyl-sulfate kinase): implicated via orthology, IEA based on PAPSS2 (Hsa), Papss2 (Mmu)
- MET3 (sulfate adenylyltransferase): implicated via orthology, IEA based on PAPSS2 (Hsa), Papss2 (Mmu)
